Set: PMC6547541-13059 2019 1713 MOESM2 ESM.xlsx-PageRank UP-Unnamed 46
Species: Homo sapiens
Database: Enrichr library Rummagene signatures
Study: PMC6547541
Set type: gene sets mined from supplementary tables of open-access papers
Resource: https://rummagene.com/

Labelled up (18):
- MEIS3 (Meis homeobox 3)
- MEIS3P1 (Meis homeobox 3 pseudogene 1)
- MEIS3P2 (Meis homeobox 3 pseudogene 2)
- NEUROD1 (neuronal differentiation 1)
- NKX2-2 (NK2 homeobox 2)
- RIPPLY2 (ripply transcriptional repressor 2)
- RORB (RAR related orphan receptor B)
- RPS6KA5 (ribosomal protein S6 kinase A5)
- SNAI2 (snail family transcriptional repressor 2)
- SRF (serum response factor)
- SSBP3 (single stranded DNA binding protein 3)
- TEAD3 (TEA domain transcription factor 3)
- TLR4 (toll like receptor 4)
- TRIM6 (tripartite motif containing 6)
- TSPYL2 (TSPY like 2)
- TWIST1 (twist family bHLH transcription factor 1)
- TXN (thioredoxin)
- ZNF414 (zinc finger protein 414)
